Gene list: chromatin
Species: Homo sapiens
Database: Harmonizome dataset COMPARTMENTS Text-mining Protein Localization Evidence Scores
Description: The ordered and organized complex of DNA, protein, and sometimes RNA, that forms the chromosome. (Gene Ontology, GO_0000785)
Set type: cellular component
Association: protein-cellular component associations from automated text-mining of biomedical literature
Measurement: association by text-mining

Genes (1522):
H3-3B H3-3A H3-7 H2AC18 H2AC19 H2AC20 H4C3 H4C2 H4C1 H4C5 H4C4 H4C12 H4C11 H4C9 H4C8 H4C15 H4C6 H4C13 H4C16 H4C14 HDAC9 SMARCA4 CTCF MACROH2A1 H2AB2
H2AB1 H2AC8 H2AC4 H2AZ2 MACROH2A2 H2AC11 H2AC17 H2AJ H2AC14 H2AC7 H2AC12 SMARCA2 H2AX HDAC1 DNMT3B CASP3 TP53 DNMT1 PARP1 MECP2 CBX5 H2BC1 SUV39H1 H2BC7 H2BC4
H2BC26 H2BC18 H2BC5 H2BC9 EZH2 ATM KDM1A DNTT HDAC2 KAT2B PTMS PCNA TOP1 DNASE1 CBX3 BAX MCM7 HMGB3 PRC1 HMGB2 ESR1 HDAC3 MARS1 HMGB1 DNMT3A
ANXA5 CHD1 MCM2 ATRX SETD1A SMARCA5 BRCA1 SMARCA1 CREBBP BRD4 NR3C1 SETD2 RAD51 BANF1 FOXA1 H2AZ1 HMGN1 SETDB1 CDT1 NANOG SATB1 PRM1 CDC6 H3C13 H3C14
H3C15 ASXL1 AR CENPB EP300 SIRT1 PSIP1 LGALS4 SUPT6H H1-1 KAT5 CENPA SMARCB1 H1-2 CHAF1A CDKN1A CD4 PRKDC CHEK1 MDC1 CDK2 BRD2 UHRF1 RNF8 GMNN
H1-0 HMGN2 CASP9 MCM3 DEK CTCFL BMI1 CDKN2A RCOR1 KAT2A IGF2 SIN3A LMNA H1-5 JUN KDM6A SIRT6 LBR TBP CREB1 YY1 H1-4 PGR DOT1L PIWIL1
SUZ12 MCM4 PRM2 SMARCC1 CENPC DICER1 H1-3 KDM6B RNF168 CDC45 EMD WDR5 HNMT HSPA4 SMC3 RBBP4 CDC7 KMT2B SIRT2 NFIC AURKB EP400 RPS6KA5 CDK1 SSRP1
HBG2 GTF3C1 AIFM1 CENPS CASP8 TNP2 CARM1 GATA2 HRAS KLF1 KDM4A RB1 NFIX RAD21 TRIM28 ASF1A HLCS MGAM ARID1A HDAC4 ING1 HMGA1 CSN1S1 RUNX1 NFE2
NFIB DAXX FOS BCL2L1 DNAH8 XPC RNF20 POLI DNMT3L GATA3 MYB HJURP ME3 PARG TAL1 SPTB DDB2 HMGA2 FBXO17 MYOD1 ATR JARID2 KAT7 SRCAP GTF2B
EHMT1 MMUT NFIA SARS1 TOPBP1 NIPBL KDM5C DDB1 DUX4L6 H3C6 MYC DTL H3C3 H3C10 FANCD2 EED CCND1 CHD4 DUX4L8 KMT2A REST PBRM1 BCL2 LIG1 SLBP
CBX1 LIG4 SIRT7 UBTF BCL6 H3C1 TET2 ING3 NCOR1 TNP1 SERPINA6 CARD17P ING2 HDAC5 MTA1 PRKN BPTF KMT5B SUV39H2 SPTA1 WAPL SMARCC2 ZKSCAN7 KDM5B TNF
KDM5A SMARCE1 SOX2 BRDT PADI4 PRMT5 KLF4 RING1 TAF8 PAX5 MRE11 CHD3 TRRAP KMT5C CD34 AKT1 DHFR BAZ1A VDR ASH2L RAD50 HNRNPU PRMT2 RAG2 RAD18
LMNB1 HAT1 HNRNPC PRMT1 USF1 SRY SET KDM4B TOP3A CLSPN BRD3 TERT HNRNPDL GATA4 H1-6 ACTL6A XPA NUCLEOLIN SUPT5H AFP POU5F1 SPO11 MEN1 EMC10 TRIM24
HBB HMGN5 CENPT E2F4 TERF1 FASLG ETS1 NUMA1 RAD52 LIG3 SMC2 SYP PCGF2 DBF4 MBD2 LYZ NCAM1 PAX2 BAZ2A CDKN1C EHMT2 PHC1 AICDA HDAC8 CDK9
CIITA KDM2A ENO2 HOXA9 BAZ1B SIRT4 GH1 H1-10 UTF1 CHD8 SIRT5 SMARCAL1 NPRL3 CBX2 CENPH PARP2 TOP2B BRCA2 H3-5 MLH1 RELA SYCP3 SETD7 MCM10 RUVBL2
BDP1 H3C2 H3C7 H3C8 H3C4 H3C12 H3C11 CASP6 CCNB1 CUL4A ALB KDM4C E2F6 XRCC6 SUPT4H1 CBX8 BIRC5 NF1 INS FBLL1 RAG1 HNF4A RTF1 ATAD5 H1-8
RAD9A TADA2A SIN3B MDM2 TGFB1 RAD54B TET1 RAD17 SIRT3 MCM6 HSF1 SAFB EGR1 FANCI NOTCH1 YEATS4 RNASE1 SMC5 RASSF1 LEMD3 FOXA2 TBX21 ELP3 EBF1 DNASE1L3
CXXC1 SMYD3 HMGN3 UBE2H ASF1B NPM1 WDHD1 MCM5 KDM3A MYOG BTAF1 OGT SALL1 CD5 ARID1B H1-7 SPI1 GADD45A SOD2 LMO2 ING5 PRDM2 NSD2 FMR1 KLK3
CAT STAT3 HBE1 GTF3A MYEF2 RFC1 CHD6 XRCC4 AKAP8 BANP UIMC1 WDR20 HELLS PGK1 NGF SUMO2 UBE2N THBS4 SUMO3 SNRPN RNASEH2A ACIN1 BCR AASDHPPT CHD7
STAT1 ERCC6L SP100 POU5F1B TAF3 RFC4 HSPB8 MECOM CSNK2B ENDOG CLOCK IFNG KDM1B HOXD9 SP1 HSP90AA1 MBD1 SATB2 SRSF2 PPARG RUNX2 CBX7 KDM4D TLR9 RFC2
RAN RFC3 MTA2 RFC5 ESCO1 LRWD1 XRCC1 TRAC RNF40 KAT8 SALL4 EMSY SLK ING4 GTF2I HUS1 TTF1 RBL2 CDCA5 HDAC6 AHCTF1 ASXL2 KLF10 CDX2 MSL3
HCFC1 KMT2E RBBP5 HINFP TAT NRAS IRF1 PTPA CASP7 SOX9 BCL11A PAX6 KDM2B SERPINB1 IFNB1 APCS MSL2 AGO2 VRK1 STAT6 IGF1 ZFPM1 CDK4 CBX6 TMPRSS2
MAF BCL11B RCC1 NCAPD3 ATRIP PLK1 ESCO2 RBPJ SETD1B DNASE2 DEFB1 FOSL1 CENPN FANCM HDAC11 BTD ERBB2 NFYA MNX1 CBX4 FOXP3 RNF2 NCOA1 CCNA2 NAP1L1
CDC25A ACP3 FOXM1 CDYL BDNF SRF RARS1 PRMT6 MSH6 ALPG INCENP SIX5 ALPL CHD2 ALPP HLTF MBD4 IL6 GATA6 KAT6A L3MBTL2 PHF13 GLB1 EWSR1 HOXB9
PHRF1 TCF3 IL1B LMNB2 TICAM2 SMARCD2 DDX19B CD19 CASP2 ZNF629 ZNF569 ZNF763 ZNF501 CD7 NPM2 SMC4 RARA ZNF44 POLR2A NCOR2 GSTA4 ITIH3 H1-9P FRG2B ZFP57
FRG2 DMAP1 MSH2 BCL6B DPY30 PML FXN KRAS STRA13 TBX5 NASP CDH1 LEF1 NUTM1 AGO1 PALB2 FANCL UNG GSTA3 CHGA IL33 HORMAD1 MYCN GAPDH HORMAD2
ENY2 WIPF2 GSTA1 ZNF436 DPPA2 GFI1B APAF1 CYP1A1 GLYATL1 BRPF1 TPX2 SMARCAD1 SAP30 PRDM9 MEIS1 GSTA2 ISYNA1 RAD23B GZMB JAK2 CSF2 NUP107 NFYB UBN1 BARD1
RYBP AHR HDAC10 LDB3 CD68 DDX11L8 SUDS3 MEAF6 SGF29 SMC6 HBA2 MPO ARID2 TET3 TLE4 IL2 ZNF135 CUL4B ZBTB16 TG CDC73 MITF CTR9 NKX2-1 DDX11
MEF2C NPM3 CDK6 SLC6A7 BRD1 HBA1 IDH1 IRF4 RELB DFFB CUX1 JDP2 PAX3 TNFSF10 POU2F1 SUMO1 KRT20 FRG1 TAF1L DCAF1 ERCC4 THRSP CTBP1 CDK8 PAX7
JAG2 IL4 SMYD2 SRSF1 H2BW1 BAP1 FANCA AGER DPPA3 POGZ UBE3A RFX1 HNF1A CBFA2T3 THAP11 TOX3 DPPA4 PHF10 HOXB1 ZNF222 CETN1 CDY2A HABP2 FGF2 MACROD2
TFF1 HDAC7 WT1 H3-4 NSD3 THAP7 PTEN CECR2 CDAN1 CD79A HDGFL2 MGMT GATA1 MAPK14 USP1 JCHAIN HDLBP ETS2 GPX4 PYGO2 MKI67 RAI1 CDC25C CHD5 DNA2
NPAT AKAP8L HIRIP3 MLLT1 EDNRB HOXB5 NUP98 PDS5A ATAD2 GPX1 MYF5 ASH1L MYSM1 TLE1 BUB1 PRM3 NSMF MN1 UBE2A GPX5 THRA HBP1 SFMBT1 MORF4 SGO1
KMT5A AIRE CDKN1B ZMYND11 OTUB1 RARB SMARCD3 PTER TFPI NCOA2 PTGS2 ATXN7 CDK7 TFAP2A PIWIL2 BCOR PTPRC SMC1A NES TDG PHF8 NFKBIA EGLN2 RPA2 ESPL1
HERC2 ZNF331 FOXP2 SMAD3 ACTB EZH1 PCLAF DPF1 BGLAP FAAP24 TINF2 RBMY1A1 WRN SYCP1 NEUROD1 GFAP TAF1 MMP10 OTX2 SS18 MAPK8 SMARCD1 FLT3 ODC1 ATF3
TLK1 BAHD1 APRT HIF1A ACTG1 HBD IKZF1 CYP27B1 FOXG1 BBOX1 SEPSECS CSF1R KCNQ1 MCMBP DNAH1 DECR1 BRD9 REL USP16 PITX2 CR2 UBE2B MYOCD MNT PRL
FLI1 TRIM33 BCL7A CREM CSH2 CDY1B PIAS1 PHF3 HIPK1 SP6 TCF7L2 PROM1 MAT2A ASPH FOXO1 ESR2 KNL1 ANKLE1 PRF1 KRT18 RHOA USP7 DUX4L9 STAT5B DIO3
TFE3 CDKN2B RUNX3 RCOR2 SRC HMG20B NUP153 PRR14 TIPIN PARP3 SERPINB6 JADE1 PRDM14 STN1 TLE5 KLF11 CALM3 UVSSA CENPW CALM2 CALM1 POT1 KDM3B CD33 CYP7A1
USF2 MYBL2 TBL1XR1 COIL MCM9 ATF7IP ASCL1 ADNP CD79B NCOA3 MCPH1 BUB1B CDC14A GCG STAG3 NKX3-1 EOMES ERCC5 SUPT16H FOXO3 PHF12 CFI BCAS3 SENP7 RECQL4
DROSHA WDR82 TSPO MCM8 VEGFA NDN BRIP1 SETD3 SETD6 FEN1 ADA PHF1 ACOT1 TSPY1 XPO1 SKP2 HOXA5 OGG1 PBX1 KRT7 TAF15 LGALS1 NKX2-5 PLA2G2A SIX3
IGF2R CR1 EGFR NEUROG3 CHRAC1 MUM1 USP3 SLC5A6 AURKA ORC3 NSL1 MEF2A TUBA1A CDYL2 ANP32E PCGF1 VEZF1 KLF6 STAT4 LDB1 STK38 DLX5 IFNA1 CRP ZBTB7B
NEK2 ZWINT NUSAP1 CFTR NRIP1 SHH RET MED1 BRD7 PELP1 ERCC1 BIRC3 NFAT5 SOX11 HOXA10 TSPY3 TSPY10 RUNX1T1 MAF1 CENPQ ZNF382 IRX6 FOXK2 CBS BCL9
HNRNPA1 ABCB1 MMP9 RNF169 PEG3 FOSB DLK1 PHC3 TBX3 ZNF143 KIF4A HSF2 PLAGL1 F2 CDX1 FANCC PIAS2 NR0B2 SFN STAT5A PHF21A REV1 DNAJC2 BCL7C DFFA
UBE2V2 IWS1 TREX2 HMOX1 SMAD2 MIR191 CTBP2 NRL CCL2 XAB2 FUT4 RPS6KA3 SOX1 NR2F2 TRIM10 RDM1 ONECUT1 DDIT3 IL7R TFCP2 MEF2D TPPP2 TRIM26 HIC1 DAD1
MSX1 ILF3 E2F3 DAPK1 NBN ACR DLX6 AGO4 NR5A1 COPS2 CD38 KDM7A TLR7 ERCC2 HSD17B10 TOP2A CSN2 ELF5 ELANE TPR OR10A4 CALCA TRIM15 PHF23 ERCC3
EGLN3 ZMPSTE24 GSTP1 HMG20A CCND2 TAGLN KLF2 PPM1D HUWE1 CCNA1 GLI1 TADA3 CNN1 ZFX MIR17 BECN1 BBC3 MXI1 DDX5 PRMT8 IGKV3-20 PRMT7 TP53BP1 SMAD4 PHB2
NTHL1 LARS1 GDF15 PHF7 NR1H4 AEBP2 PIN1 ARSI MMS22L OXA1L NPB CEBPD CTSB RNF4 BPIFC CD44 RPRM TICRR POMC CDCA2 CIZ1 FTH1 TXNDC9 NAP1L4 SHBG
HSPE1 TP53RK USP22 XIAP ATG4C MTA3 KTI12 HOXB4 DPF3 TXNRD2 GNRH1 BCL2L11 HSP90AB1 SIX1 TWIST1 TFPI2 ARG2 GINS4 CEBPB SAP30L IRF2 LEO1 PRR13 NR2F1 BRMS1
STAT2 GFI1 TNFRSF1A ZNF248 SBF1 SIK1 TYMS WIZ NCOA6 NEK6 BRMS1L SALL3 ZFY TCF7 ILF2 G6PD ABL1 IRX3 HOXD1 UCA1 FN1 SOHLH2 NKX2-2 TONSL RORC
ARHGEF1 FTL SOX6 MGAT5B NSD1 IDH2 TLE3 CENPU DMC1 PPP4C URI1 CKAP2 E2F5 L3MBTL3 KRT19 MTBP NUPR1 NDC80 DGCR8 ID2 IGF1R CITED2 CPEB1 MYCBP2 CIB1
NFATC1 PAX4 BRWD1 GABRB3 GBP2 RO60 LALBA PIAS4 CYP19A1 NCAPG OGA ITGAM DPF2 CDA HABP4 SERPINA4 RAD54L RAD54L2 GUSB MUS81 OLIG2 HNRNPK MUTYH GPS2 CDC25B
HAUS6 LRBA WDR83 TTI1 ECEL1 GCM1 PGK2 CHRNE ALKBH1 PSG8 HTR1E DNAH14 DNAH12 PPAT UBN2 DNAH5 DYNC1H1 FBXO44 HIRA ZNF33A PHGDH NR3C2 TBX2 DNAH9 MAP2K5
ACTR6 NBPF10 C9orf78 CHORDC1 TMED5 ZNF148 ATF7IP2 MYNN GAPDHS ACYP2 ACYP1 TOX BACH2 AIFM3 PARVA ITFG1 NPPA ASAP2 FSIP1 SHCBP1 EIF3A LBX2 NMUR2 DCLK3 HES4
IER3IP1 PORCN COPZ1 PIK3CG GFER ZBTB33 NUDT2 PIR CBFB MAPK7 SLC5A5 H2BC21 TGFBR2 ACTR8 CENPE DNAJA2 TAF7 ATF1 RLBP1 ASCL2 TCFL5 KAT14 STC1 FGD1 HOXB8
PTPN13 OXTR ZNF160 TOMM70 MIR210 INO80C ZNF106 IL5RA HOXD4 SFR1 SWI5 MAGEA1 MMP15 AGGF1 ZBTB24 RIF1 SPANXA1 SPANXA2 CHRM2 ACTR3B TAF9 OR6C3 H2AC1 RBL1 GPT
SINHCAF OR4Q3 NXPH3 SAP18 HP1BP3 PPM1E WNT2 INE1 OGFR MPHOSPH8 FGFR1 MT1H CHCHD7 SDF4 OIP5 UHRF2 RPL15 TRAF3 CLEC3B TRIM66 ZFP42 NOL3 HSD3B1 CFB SLC16A7
BLOC1S4 KHDRBS1 EPC1 CLGN PSMB1 SIM2 SPEG SAXO6 SPAG5 POLR1G NFRKB CD52 MTDH KCNJ12 IPPK TNKS MIS12 JAKMIP1 USP14 WNT10A CTTNBP2 MSLN IL9 DMBX1 RRS1
MEGF6 ZFP82 NEUROG2 SPSB1 ACO2 PRKCH SETDB2 M6PR NTN4 TOM1 ADGRL3 MBD6 POU3F3 ELP4 GDF6 TBXA2R ABI3BP CNTNAP3 SLC35B3 SGCE ISCA2 GPRC5A STRA8 PRDX1 TP53BP2
IGHV3-30 SULT2B1 PLOD1 CXXC4 SLC19A3 RBBP7 CRNKL1 GABPA CD2 KIR2DS4 NOCT GUCY1B1 RGS10 NAMPT TMPRSS15 DCTN1 NETO2 CDKN3 PSMD13 OR1E1 VIPR2 FEZ1 DSE RHOT2 HTR2C
GZF1 OPTC IQUB FBXW10 CGB5 CGB7 ST8SIA6 GUCY1A1 FOXI1 TCERG1 ALLC CGB3 CGB8 AMD1 TNFAIP3 CEACAM3 HSD17B6 VPREB1 RIPK4 ZFP1 MALL GMCL1 NPLOC4 CABLES1 VRK2
NRF1 TRPM5 AMELY HMGCR SNRNP40 PPM1G MXD1 IRS1 RHO USH1G OR6C2 RAD51D CHRM3 TIMM17B ATF2 ADAP2 PLAU CUEDC2 RBM5 MBD3L1 CCR10 PYM1 RGS1 CGGBP1 B3GLCT
FCRL4 EPX C4A SLC19A2 ANKRD2 IGF2BP3 SLPI BIN1 SQSTM1 MRPL49 BATF BHLHE22 MAP2K4 ATG10 EME1 TIAL1 ATXN7L3 TXN NPS BACE1 ZW10 BAGE2
